Organism: Schizosaccharomyces pombe
Source: Gene Ontology annotations
Aspect: biological process
Evidence codes: ISO sequence orthology

Genes annotated directly (1):
- bcd1 (snoRNA biogenesis protein): involved in, ISO

Further genes annotated to more specific terms (20):
air1, cbf5, cid14, cti1, fib1, mtl1, mtr3, pac1, pop23, pop6, pop7, pop8, red1, rrp4, rrp40, rrp41, rrp46, rrp6, seb1, SPOM_SPBC4.02C

GO term: sno(s)RNA metabolic process
The chemical reactions and pathways involving snoRNA, small nucleolar RNA, any of a class of small RNAs that are associated with the eukaryotic nucleus as components of small nucleolar ribonucleoproteins. They participate in the processing or modifications of many RNAs, mostly ribosomal RNAs (rRNAs) though snoRNAs are also known to target other classes of RNA, including spliceosomal RNAs, tRNAs, and mRNAs via a stretch of sequence that is complementary to a sequence in the targeted RNA.
Identifier: GO:0016074
Parent terms: is a RNA metabolic process
Child terms with annotated genes: sno(s)RNA catabolic process (3); box C/D sno(s)RNA metabolic process (7); box H/ACA sno(s)RNA metabolic process (1); sno(s)RNA processing (18)
